Relations of Homo sapiens TAAR3P in curated interaction databases, through Pathway Commons

TAAR3P interacts with DDX21 (IntAct) [PMID 30021884]; DHX9 (IntAct) [PMID 30021884]; H1-1 (IntAct) [PMID 30021884]; H1-2 (IntAct) [PMID 30021884]; H1-4 (IntAct) [PMID 30021884]; H1-5 (IntAct) [PMID 30021884]; H2BC9 (IntAct) [PMID 30021884]; H3C13 (IntAct) [PMID 30021884]; H3C14 (IntAct) [PMID 30021884]; H3C15 (IntAct) [PMID 30021884].